# PEAK pseudokinase family (PEAK)

Organism: Homo sapiens
Source: HGNC gene groups

The PEAK family of pseudokinase scaffolds are important regulators and integrators of cellular signaling and also play oncogenic roles in a variety of human cancers. References: PMID:39984440, PMID:24107129, PMID:39321525.

Members (3):
- PEAK3 (PEAK family member 3)
- PRAG1 (PEAK1 related, kinase-activating pseudokinase 1)
- PEAK1 (pseudopodium enriched atypical kinase 1)

Identifier: HGNC group 3419
